Organism: Homo sapiens
Source: GeneSigDB
Tissue: Breast
Study organism: Human
Platform: affy_HG-U95Av2
Source paper: PMID 17178900, Table1b1

Genes (31):
- ADRB2 (adrenoceptor beta 2)
- AMOTL2 (angiomotin like 2)
- ASNS (asparagine synthetase (glutamine-hydrolyzing))
- BNIP2 (BCL2 interacting protein 2)
- CCDC117 (coiled-coil domain containing 117)
- CCN1 (cellular communication network factor 1)
- CEBPG (CCAAT enhancer binding protein gamma)
- CTH (cystathionine gamma-lyase)
- CYCS (cytochrome c, somatic)
- DUSP1 (dual specificity phosphatase 1)
- DUSP5 (dual specificity phosphatase 5)
- EGR3 (early growth response 3)
- EIF1 (eukaryotic translation initiation factor 1)
- EPHA2 (EPH receptor A2)
- GARS1 (glycyl-tRNA synthetase 1)
- HERPUD1 (homocysteine inducible ER protein with ubiquitin like domain 1)
- IER2 (immediate early response 2)
- KLF10 (KLF transcription factor 10)
- KRT17 (keratin 17)
- MTHFD2 (methylenetetrahydrofolate dehydrogenase (NADP+ dependent) 2, methenyltetrahydrofolate cyclohydrolase)
- ODC1 (ornithine decarboxylase 1)
- PER2 (period circadian regulator 2)
- PLAUR (plasminogen activator, urokinase receptor)
- PNO1 (partner of NOB1 homolog)
- PTGS2 (prostaglandin-endoperoxide synthase 2)
- SIAH2 (siah E3 ubiquitin protein ligase 2)
- SLC7A1 (solute carrier family 7 member 1)
- SLC7A5 (solute carrier family 7 member 5)
- SRSF2 (serine and arginine rich splicing factor 2)
- TMEM184B (transmembrane protein 184B)
- UAP1 (UDP-N-acetylglucosamine pyrophosphorylase 1)

Signature: Breast_Kim06_33genes_DownRegulated
Table 1b. Genes down-regulated by LGD1069 at 24 hours in HMECs
